microRNA set: hippocampal mossy fiber (GO:0097457)
Species: Rattus norvegicus
Database: miEAA, GO Annotations indirect mature

microRNAs (1):
- rno-miR-181d-3p
